Tamias amoenus: curated Gene Ontology annotations
Source: UniProt-GOA
Evidence codes: ISS sequence or structural similarity

mitochondrial inner membrane (cellular component, GO:0005743)
- MT-CO2 (Cytochrome c oxidase subunit 2): located in, ISS
- MT-CYB (Cytochrome b): located in, ISS

respiratory chain complex IV (cellular component, GO:0045277)
- MT-CO2: part of, ISS

cytochrome-c oxidase activity (molecular function, GO:0004129)
- MT-CO2: enables, ISS; contributes to, ISS
